Organism: Homo sapiens
Source: CellMarker 2.0
Tissue: Lymph node
Condition: normal

Marker genes (5):
- CD34 (CD34 molecule): experiment (PMID 27172947)
- FLT4 (fms related receptor tyrosine kinase 4): reported as VEGFR-3; experiment (PMID 27172947)
- PECAM1 (platelet and endothelial cell adhesion molecule 1): reported as CD31; experiment (PMID 27172947)
- Podoplanin: experiment (PMID 27172947)
- PROX1 (prospero homeobox 1): experiment (PMID 27172947)

Cell type: Lymphatic endothelial cell, Lymph node
Cell Ontology: CL:0002138
Papers: Isolation, Identification, and Culture of Human Lymphatic Endothelial Cells. Methods in molecular biology (Clifton, N.J.) 2016 (PMID 27172947)
